Gene set: abo
Species: Homo sapiens
Database: Harmonizome dataset GeneRIF Biological Term Annotations
Description: ABO blood group (transferase A, alpha 1-3-N-acetylgalactosaminyltransferase; transferase B, alpha 1-3-galactosyltransferase). This gene encodes proteins related to the first discovered blood group system, ABO. Which allele is present in an individual determines the blood group. The 'O' blood group is caused by a deletion of guanine-258 near the N-terminus of the protein which results in a frameshift and translation of an almost entirely different protein. Individuals with the A, B, and AB alleles express glycosyltransferase activities that convert the H antigen into the A or B antigen. Other minor alleles have been found for this gene. [provided by RefSeq, Jul 2008] (NCBI Entrez Gene Database, 28)
Set type: biological term
Association: gene-biological term associations from literature-supported statements describing functions of genes
Measurement: association by literature curation

Genes (28):
ABCG8, ABO, ACE, ADAMTS13, ADAMTS7, AFP, ALPG, ALPL, ANXA7, APOB, CEACAM5, CYP3A5, F2, F5, F8, ICAM1, LGALS13, LGALS3, NEWENTRY, NFE2L2, NR5A2, SELE, SELP, SHH, SP1,
TERT, UGT1A1, VWF
